transmembrane receptor protein tyrosine kinase activator activity
Homo sapiens, Harmonizome dataset GO Molecular Function Annotations 2023

Increases the activity of a transmembrane receptor protein tyrosine kinase. (Gene Ontology, GO_0030297)

Link: http://amigo.geneontology.org/amigo/term/GO:0030297
Set type: molecular function
Association: gene-molecular function associations from curated gene annotations
Measurement: association by literature curation

Genes (13):
EFNA5 ALKAL2 HBEGF EGF GREM1 ANGPT4 ALKAL1 NRG3 EREG AREG BTC NRG1 DGKQ
